Organism: Homo sapiens
Source: Enrichr library Rummagene transcription factors
Set type: gene sets mined from supplementary tables of open-access papers
Resource: https://rummagene.com/

Genes (964):
AASDHPPT, ABCC3, ABHD13, ACACB, ACAP3, ACAT2, ACSS1, ACSS2, ACTG1, ACTL7B, ADA, ADAM12, ADAMDEC1, ADAMTS2, ADAMTS4, ADAMTS9, ADAP1, ADGRA2, ADGRA3, ADGRB1, ADGRG2, ADGRL3, AFAP1, AFMID, AGBL4,
AGO3, AHCTF1, AHCYL2, AKAP12, AKAP4, ALDH18A1, ALG6, ALG8, AMD1, AMMECR1L, AMOT, ANKRD23, ANKRD50, ANXA1, AP1S1, APEH, APOC1, APOC2, ARHGAP18, ARL14EP, ARL15, ARL4C, ARRDC3, ARRDC4, ART5,
ASAH2, ASB14, ASCL1, ASNS, ASS1, ATAD2, ATAD2B, ATF3, ATF4, ATG4A, ATP10D, ATP13A2, ATP1A3, ATXN7L3, AZI2, B4GALT3, BACH1, BAG1, BATF3, BBS2, BCL11A, BCL2L1, BCL2L2, BCLAF1, BEND4,
BHLHE40, BLM, BLTP3A, BMP7, BOP1, BPGM, BRF1, BRINP1, BRINP2, C1QA, C2, C7, CA12, CABCOCO1, CACNA1I, CACNG4, CAD, CALCOCO2, CALR, CAPN6, CAPZA1, CBLN1, CBR3, CCDC112, CCDC150,
CCDC169-SOHLH2, CCDC32, CCKAR, CCL15, CCL23, CCL8, CCNT2, CD164L2, CD99L2, CDC14B, CDC14C, CDCP2, CDH13, CDHR1, CDIPT, CDK13, CDK19, CDK8, CDKL3, CDKN1C, CDKN2AIP, CDON, CELA3A, CELA3B, CEP112,
CERK, CFAP36, CFI, CGA, CGRRF1, CHD5, CHGB, CHST1, CHST13, CHSY1, CIDEB, CITED1, CKAP2, CKMT1A, CKMT1B, CLDN18, CLEC4A, CLK1, CLU, CNR2, CNTFR, COL14A1, COL3A1, COL7A1, COL9A3,
COPA, COPB2, COPS3, COQ7, CORO6, CPE, CPNE3, CPNE8, CRABP1, CRABP2, CRBN, CREM, CROCC2, CT47A1, CT47A10, CT47A11, CT47A12, CT47A2, CT47A3, CT47A4, CT47A5, CT47A6, CT47A7, CT47A8, CT47A9,
CT47B1, CT47C1, CWC22, CWC27, CYB561A3, CYBC1, CYGB, CYLD, CYP1B1, CYP27B1, CYRIB, CYSLTR1, CYSLTR2, DBH, DCTN4, DDI2, DDX59, DEFB105A, DEFB105B, DENND1A, DENND6A, DESI1, DFFB, DHCR24, DHX32,
DHX9, DIPK1A, DIXDC1, DKK1, DKK2, DLGAP2, DLK1, DMRTA2, DMRTC1, DMRTC1B, DNAH2, DNAJA2, DNAJB1, DNAJC28, DNAJC6, DNMBP, DOCK10, DOCK5, DPY19L3, DPYSL5, DRC12, DRC4, DTWD1, DUSP1, DUSP10,
E2F5, EBF3, ECPAS, EDIL3, EFCAB11, EFCAB6, EFR3A, EGR1, EIF2AK3, EIF4G2, ELAVL2, ELAVL4, ELF2, ELL2, ELMO1, ELP3, ELP6, EMB, EMD, ENC1, EPB41L5, EPC2, EPHB2, EPHB3, EPRS1,
ERCC3, ERCC6L2, ERP27, ESRRG, ETNK2, ETV6, EXO1, EXOC6B, EXTL3, F11, FAM114A2, FAM117B, FAM163B, FAM167A, FAM227A, FAM91A1, FAN1, FANCG, FBXL17, FBXO15, FBXO5, FCF1, FCHSD2, FCRL1, FCRL2,
FGD2, FGF17, FHL2, FKBP6, FLRT3, FNIP2, FOXC2, FPGT-TNNI3K, FREM1, FRMD4A, FRZB, FSD1, FSHB, FYN, FZD3, GABPB1, GAD1, GADD45A, GAL, GALK2, GALNT1, GAP43, GAR1, GAS2, GATA3,
GBP1, GBP2, GBP3, GCLM, GFI1, GFRA1, GHDC, GIPC3, GJA1, GJC2, GJD2, GKAP1, GLCCI1, GLDC, GLUD1, GLUD2, GMEB1, GNB4, GNRH1, GNS, GP1BB, GPC4, GPR176, GPR180, GPR22,
GPR37, GPR37L1, GPR83, GPRIN3, GRIA4, GRPEL1, GSTCD, GTF2E1, GTF2H3, GTPBP3, GTPBP4, H1-5, H1-6, H2AC21, H2AC4, H2AC7, H2AC8, H2BC11, H2BC13, H2BC5, H3C13, H3C14, H3C15, H4C1, H4C11,
H4C12, H4C13, H4C14, H4C15, H4C16, H4C2, H4C3, H4C4, H4C5, H4C6, H4C8, H4C9, HAPLN2, HAS2, HCN1, HES6, HGF, HIF1A, HIPK3, HIVEP1, HNRNPA0, HNRNPM, HOOK2, HPF1, HS6ST3,
HSD3B1, HSD3B2, HSF4, HSPA1A, HSPA2, HSPA5, HTATSF1, HTR2B, HUNK, ID1, ID2, ID3, IFI35, IFITM1, IFITM2, IFITM3, IFT46, IFT74, IGDCC3, IGFBP3, IGFBP5, IGFL2, IGFL3, IGFL4, IGSF1,
IGSF8, IGSF9B, IK, IKZF5, IL15RA, IL17B, IL18BP, IL6ST, IL9, IMMT, IMPACT, INHBA, INSIG1, INSRR, INTS13, INTS14, INTS8, INTS9, IQGAP2, IRF1, ISG15, ITGB3BP, ITM2A, ITPK1, JADE1,
JAG1, JAM2, JKAMP, JUN, JUNB, KAT7, KATNBL1, KCNAB1, KCNJ2, KCNN4, KIAA0040, KIF1B, KIF26B, KLF10, KLF11, KLHDC2, KLHDC8B, KLHL15, KRT16, KRT32, KRT6A, KRT6B, KRT6C, KRTAP2-1, KRTAP2-2,
KRTAP2-3, KRTAP2-4, KRTAP5-4, LACTB2, LACTBL1, LAMTOR3, LAS1L, LAT2, LCE1B, LCE1C, LCE1E, LCN6, LDHA, LDLRAD4, LENG8, LGALS2, LGI1, LHFPL2, LHX8, LIN52, LMBR1L, LMNB1, LMO4, LPAR6, LPGAT1,
LRCH2, LRRC4C, LRRCC1, LRRTM1, LUZP2, LZTR1, MALT1, MAMSTR, MANEA, MANF, MAP2, MAP2K4, MAP2K5, MAP3K20, MAPDA, MAPK10, MAPK8, MAPK9, MAPRE2, MARCHF11, MARCHF3, MARCHF5, MBIP, MC4R, MCM7,
MCTP2, MCU, ME1, MEGF6, METTL18, METTL3, MFAP4, MGAT4B, MIER1, MIGA2, MIMS1, MIOS, MIS12, MIS18A, MIS18BP1, MIX23, MLH1, MMGT1, MOCS2, MPP1, MPPE1, MPZ, MRAS, MRPL1, MRPL3,
MRPS27, MSANTD3-TMEFF1, MSH3, MSH5, MSMP, MTF2, MTHFD2, MTMR9, MTUS1, MUC5AC, MVB12A, MVB12B, MXI1, MYD88, MYLIP, MYO5A, MYO6, N4BP1, NACC2, NARS1, NBR1, NEB, NECAB3, NEDD4L, NEIL3,
NELFCD, NELL2, NFASC, NFIL3, NFYB, NHSL3, NIPAL2, NLRP9, NOL9, NPR2, NPY, NQO1, NR2F2, NRCAM, NRG4, NRP1, NRP2, NT5C2, NT5C3A, NT5E, NTN5, NTNG1, NUDCD3, NUDT4, NUF2,
NUPR1, NVL, NXT2, ODC1, ODF2L, OLA1, OLFML2B, OR10W1, OR2W3, OR4C45, OR52K1, OR52K2, OSBPL3, OSMR, P2RX1, P2RY4, PABPC1L, PACSIN2, PAK1, PAK3, PALMD, PARD3, PARN, PARP9, PARVA,
PCCA, PCDH18, PCMTD2, PDCD6IP, PDE3A, PDE4B, PDE6H, PDGFRA, PDK1, PDLIM5, PDP1, PF4, PF4V1, PFKFB3, PFKFB4, PGM2, PHAF1, PHLDB2, PIBF1, PIF1, PIGN, PIP4K2B, PIPOX, PITPNC1, PLAA,
PLBD2, PLCXD1, PLEKHA1, PLEKHA2, PLK2, PLPP3, PLPPR3, PLPPR4, PLS3, PLSCR1, PLXDC2, PMP22, PNPLA3, POLA1, POLB, POLD3, PPA1, PPBP, PPFIA2, PPM1L, PPME1, PPP1R15A, PPP2CA, PRAP1, PRM3,
PROM1, PRPF8, PRPSAP1, PRR16, PRSS1, PRSS12, PRSS2, PRSS3, PRSS36, PRSS3P2, PSMA4, PSME3IP1, PSTK, PSTPIP1, PTGFRN, PTH, PTPA, PTPN9, PTPRB, QTRT2, RAB21, RAB26, RAD51B, RAP1B, RAP1BL,
RARA, RARB, RARS1, RASAL1, RBBP5, RBM39, RBM48, RBPJ, RELN, RFTN2, RGS11, RHBDD1, RHEBL1, RHOB, RHOBTB1, RHOT1, RHOU, RIBC1, RIMBP2, RINT1, RIOK1, RMI1, RMND1, RMND5A, RNASE2,
RNASE3, RNF112, RNF122, RNF151, RNF24, RNF8, RNMT, RNPC3, RPS6KA2, RRM2, RSPH4A, RSRP1, RWDD2B, SASS6, SAXO2, SBDS, SCARA3, SCN11A, SCN7A, SCRN3, SCUBE3, SDAD1, SDC2, SDCCAG8, SEC61A2,
SELENBP1, SEMA3G, SEMA4C, SEMA6A, SEMA6C, SEMA6D, SEPTIN4, SERPINB10, SERPIND1, SERPINF1, SERTAD3, SF3A3, SFMBT1, SFRP1, SGPL1, SH3BGR, SHOX2, SIRT1, SIRT4, SIX1, SKIC3, SLAIN1, SLBP, SLC10A4, SLC12A9,
SLC16A4, SLC16A9, SLC18A1, SLC1A1, SLC20A2, SLC22A2, SLC22A5, SLC22A8, SLC25A20, SLC30A4, SLC38A1, SLC38A2, SLC39A5, SLC45A1, SLC4A5, SLC5A9, SLC6A2, SLC7A11, SLC7A2, SLC7A5, SMAD5, SMAP1, SMARCA5, SMARCD3, SMC2,
SMO, SMOC1, SMYD4, SNCG, SNRK, SNTB1, SNUPN, SNX13, SNX25, SNX4, SNX6, SOBP, SOHLH2, SORT1, SPAG4, SPARC, SPARCL1, SPATA31A1, SPATA31A3, SPATA31A5, SPATA31A6, SPATA31A7, SPATA31C1, SPATA31C2, SPATA31E1,
SPATA46, SPDYE4, SPG21, SPIN4, SPRY4, SPTLC2, SRSF5, SSRP1, ST6GAL2, STAT3, STRADB, SULT6B1, SUPT20H, SUPT3H, SYCP2L, SYNGAP1, SYNGR4, SYT2, SYT4, TADA1, TADA2A, TAF5L, TAF6L, TAF7, TANC2,
TARS3, TAS2R42, TASOR, TATDN3, TBC1D14, TBC1D19, TBC1D9B, TBCE, TBL1X, TBL1Y, TBX3, TCAIM, TCEA1, TCP11L2, TDRD3, TDRD7, TERF1, TERF2, TEX47, TFAP2B, TFB2M, TFCP2, TGDS, TGFBRAP1, THAP1,
THSD7A, TIMP3, TIPARP, TLCD2, TLE1, TM4SF1, TMEFF1, TMEM131L, TMEM167B, TMEM181, TMEM204, TMEM218, TMEM248, TMEM254, TMPRSS5, TNC, TNFRSF21, TNK1, TNNI3K, TNNT1, TNS3, TOP2B, TPD52L2, TPM1, TPM2,
TRAP1, TRHDE, TRIM10, TRIM23, TRIM43, TRIM43B, TRIM49, TRIM49B, TRIM49C, TRIM49D1, TRIM49D2, TRIM51, TRIM51G, TRIM64, TRIM64B, TRIM64C, TRIM77, TRIP11, TRMT5, TRPV2, TRPV6, TSC22D1, TSC22D2, TSHZ2, TSPAN9,
TSSK3, TSSK4, TSTD3P, TTC21A, TTC9, TTF2, TTK, TTLL1, TUBB1, TXNDC11, TXNIP, TXNRD1, TYR, UBIAD1, UMAD1, UNC13A, UNG, UPRT, URI1, USP1, USP33, USP53, VCPKMT, VEGFD, VIP,
VPS54, VSNL1, VWA5B2, WASHC5, WDFY3, WDHD1, WDR41, WDR48, WDR90, WFDC2, WNK3, WNT2B, XYLT1, YARS1, ZBTB2, ZBTB39, ZBTB44, ZC3H10, ZC3H12C, ZCCHC7, ZDHHC15, ZFAND1, ZFAND2A, ZFC3H1, ZFTA,
ZFTRAF1, ZFYVE21, ZIK1, ZMAT4, ZNF12, ZNF146, ZNF184, ZNF219, ZNF326, ZNF410, ZNF518A, ZNF521, ZNF670, ZYG11B

Set: PMC9999213-mmc1.xlsx-DEGs Vs 2D-DEA NB MSC EC CSc Vs NB 2D MSC
Study: PMC9999213
